GO term: rRNA modification
Species: Xenopus laevis
Database: Gene Ontology annotations
Description: The covalent alteration of one or more nucleotides within an rRNA molecule to produce an rRNA molecule with a sequence that differs from that coded genetically.
Identifier: GO:0000154
Parent terms: is a rRNA processing; is a RNA modification
Child terms with annotated genes: rRNA pseudouridine synthesis (1); rRNA methylation (9); rRNA acetylation (1)
Aspect: biological process
Evidence codes: IEA electronic annotation

Genes annotated directly: acts upstream of or within, IEA (4):
- tfb1m.L (transcription factor B1, mitochondrial L homeolog)
- mettl25b.L (methyltransferase like 25B L homeolog)
- nat10.L (N-acetyltransferase 10 (GCN5-related) L homeolog)
- dimt1.L (DIM1 rRNA methyltransferase and ribosome maturation factor L homeolog)

Further genes annotated to more specific terms (8):
tsr3.L zcchc4.S bud23.L emg1.L emg1.S fbl.S nsun5.L ftsj3.L
